Set: MP:0005596 increased susceptibility to type I hypersensitivity reaction
Species: Mus musculus
Database: Enrichr library MGI Mammalian Phenotype 2017
Set type: genes associated with a phenotype

Genes (28):
- Mme (membrane metallo endopeptidase)
- Ptafr (platelet-activating factor receptor)
- Mir21a (microRNA 21a)
- Trpm4 (transient receptor potential cation channel, subfamily M, member 4)
- Lilrb4a (leukocyte immunoglobulin-like receptor, subfamily B, member 4A)
- Ptges (prostaglandin E synthase)
- Pla2g4a (phospholipase A2, group IVA (cytosolic, calcium-dependent))
- Il13 (interleukin 13)
- Cish (cytokine inducible SH2-containing protein)
- Fyn (Fyn proto-oncogene, Src family tyrosine kinase)
- Ppia (peptidylprolyl isomerase A)
- Hpgds (hematopoietic prostaglandin D synthase)
- Cd300lf (CD300 molecule like family member F)
- Ptges2 (prostaglandin E synthase 2)
- Ptger3 (prostaglandin E receptor 3 (subtype EP3))
- Tnfrsf1a (tumor necrosis factor receptor superfamily, member 1a)
- Dusp10 (dual specificity phosphatase 10)
- Il4ra (interleukin 4 receptor, alpha)
- Enpp3 (ectonucleotide pyrophosphatase/phosphodiesterase 3)
- Adora2b (adenosine A2b receptor)
- Lpar2 (lysophosphatidic acid receptor 2)
- Rgs13 (regulator of G-protein signaling 13)
- Pip5k1b (phosphatidylinositol-4-phosphate 5-kinase, type 1 beta)
- Tbxa2r (thromboxane A2 receptor)
- Cd276 (CD276 antigen)
- Ptgdr2 (prostaglandin D2 receptor 2)
- Rgs3 (regulator of G-protein signaling 3)
- Dusp1 (dual specificity phosphatase 1)
